microRNA set: fructose import across plasma membrane (GO:1990539)
Species: Homo sapiens
Database: miEAA, GO Annotations indirect mature

microRNAs (49):
hsa-miR-4478, hsa-miR-3914, hsa-miR-670-3p, hsa-miR-3184-5p, hsa-miR-512-5p, hsa-miR-6799-5p, hsa-miR-7977, hsa-miR-1226-5p, hsa-miR-4722-5p, hsa-miR-649, hsa-miR-4790-3p, hsa-miR-4326, hsa-miR-3689d, hsa-miR-940, hsa-miR-6808-5p, hsa-miR-4649-3p, hsa-miR-3650, hsa-miR-6893-5p, hsa-miR-5194, hsa-miR-423-5p, hsa-miR-6734-5p, hsa-miR-1827, hsa-miR-6834-5p, hsa-miR-6884-5p, hsa-miR-1266-3p,
hsa-miR-140-3p, hsa-miR-383-3p, hsa-miR-1304-5p, hsa-miR-3135a, hsa-miR-3929, hsa-miR-873-5p, hsa-miR-9-5p, hsa-miR-4695-5p, hsa-miR-485-5p, hsa-miR-4302, hsa-miR-6733-3p, hsa-miR-665, hsa-miR-6815-5p, hsa-miR-1247-3p, hsa-miR-7160-5p, hsa-miR-6865-5p, hsa-miR-510-5p, hsa-miR-6738-5p, hsa-miR-1914-3p, hsa-miR-3664-3p, hsa-miR-6802-5p, hsa-miR-4768-3p, hsa-miR-4433a-3p, hsa-miR-6851-5p
